# ceramide metabolic process

Organism: Homo sapiens
Source: Harmonizome dataset GO Biological Process Annotations 2023
Set type: biological process
Association: gene-biological process associations from curated gene annotations
Measurement: association by literature curation

The chemical reactions and pathways involving ceramides, any N-acylated sphingoid. (Gene Ontology, GO_0006672)

Genes (56):
- ABCA12 (ATP binding cassette subfamily A member 12)
- ABCA2 (ATP binding cassette subfamily A member 2)
- ACER1 (alkaline ceramidase 1)
- ACER2 (alkaline ceramidase 2)
- ACER3 (alkaline ceramidase 3)
- AGK (acylglycerol kinase)
- ALOX12B (arachidonate 12-lipoxygenase, 12R type)
- ALOXE3 (arachidonate epidermal lipoxygenase 3)
- ASAH1 (N-acylsphingosine amidohydrolase 1)
- ASAH2 (N-acylsphingosine amidohydrolase 2)
- CEL (carboxyl ester lipase)
- CERK (ceramide kinase)
- CERS2 (ceramide synthase 2)
- CERS3 (ceramide synthase 3)
- CERS4 (ceramide synthase 4)
- CERS5 (ceramide synthase 5)
- CERS6 (ceramide synthase 6)
- CLN6 (CLN6 transmembrane ER protein)
- CLN8 (CLN8 transmembrane ER and ERGIC protein)
- CYP4F22 (cytochrome P450 family 4 subfamily F member 22)
- DEGS1 (delta 4-desaturase, sphingolipid 1)
- DEGS2 (delta 4-desaturase, sphingolipid 2)
- FA2H (fatty acid 2-hydroxylase)
- FUT3 (fucosyltransferase 3 (Lewis blood group))
- FUT5 (fucosyltransferase 5)
- FUT6 (fucosyltransferase 6)
- FUT7 (fucosyltransferase 7)
- GBA1 (glucosylceramidase beta 1)
- GDF1 (growth differentiation factor 1)
- NSMAF (neutral sphingomyelinase activation associated factor)
- ORMDL1 (ORMDL sphingolipid biosynthesis regulator 1)
- ORMDL2 (ORMDL sphingolipid biosynthesis regulator 2)
- ORMDL3 (ORMDL sphingolipid biosynthesis regulator 3)
- PLA2G15 (phospholipase A2 group XV)
- PLPP1 (phospholipid phosphatase 1)
- PLPP2 (phospholipid phosphatase 2)
- PLPP3 (phospholipid phosphatase 3)
- PNPLA1 (patatin like domain 1, omega-hydroxyceramide transacylase)
- PPP2CA (protein phosphatase 2 catalytic subunit alpha)
- PPP2R1A (protein phosphatase 2 scaffold subunit Aalpha)
- SAMD8 (sterile alpha motif domain containing 8)
- SGMS1 (sphingomyelin synthase 1)
- SGMS2 (sphingomyelin synthase 2)
- SGPL1 (sphingosine-1-phosphate lyase 1)
- SMPD1 (sphingomyelin phosphodiesterase 1)
- SMPD2 (sphingomyelin phosphodiesterase 2)
- SMPD4 (sphingomyelin phosphodiesterase 4)
- SPTLC1 (serine palmitoyltransferase long chain base subunit 1)
- SPTLC2 (serine palmitoyltransferase long chain base subunit 2)
- SPTLC3 (serine palmitoyltransferase long chain base subunit 3)
- SPTSSA (serine palmitoyltransferase small subunit A)
- SPTSSB (serine palmitoyltransferase small subunit B)
- ST6GALNAC3 (ST6 N-acetylgalactosaminide alpha-2,6-sialyltransferase 3)
- ST6GALNAC6 (ST6 N-acetylgalactosaminide alpha-2,6-sialyltransferase 6)
- TLCD3B (TLC domain containing 3B)
- TM9SF2 (transmembrane 9 superfamily member 2)

Link: http://amigo.geneontology.org/amigo/term/GO_0006672
